Organism: Homo sapiens
Source: Harmonizome dataset GeneRIF Biological Term Annotations
Set type: biological term
Association: gene-biological term associations from literature-supported statements describing functions of genes
Measurement: association by literature curation

Genes (58):
ACTC1 AHNAK ARFGEF2 ARMS2 BRAF CCND1 CNNM4 COL16A1 COL4A1 COL4A2 COL4A3 COL4A4 COL4A5 COL5A1 COL5A2 COL8A1 COL8A2 DDHD2 DES ESR1 FA2H FAF1 FCGR1A FGA FGG
GBA2 GHRL KCNH2 KIT L1CAM LGALS3 LMOD3 MAPK1 MMP9 MYOT NEB NEBL NR5A1 PRKAA1 RAB11A SFTPC SLC6A1 SLC6A3 SPG11 STIM1 TAF2 TNC TNNC1 TNNI1 TNNI3
TNNT2 TPM1 TPM2 TPM3 TUBB2B VCP VEGFC ZMPSTE24

Gene list: thin
